isolated mitochondrial myopathy
Rattus norvegicus, Rat Genome Database disease ontology annotations

A mitochondrial myopathy that is characterized by onset of proximal lower limb weakness and exercise intolerance in the first decade of life and that has material basis in heterozygous mutation in the CHCHD10 gene on chromosome 22q11.

Identifier: DOID:0081357
Synonyms: Autosomal dominant mitochondrial myopathy with exercise intolerance; IMMD; MITOCHONDRIAL MYOPATHY, ISOLATED, AUTOSOMAL DOMINANT
Parent terms: is a autosomal dominant disease; is a mitochondrial myopathy
Evidence codes: ISO sequence orthology; ISS sequence or structural similarity

Genes annotated directly (1):
- Chchd10 (coiled-coil-helix-coiled-coil-helix domain containing 10): ISO from OMIM; ISO from ClinVar PMID:17576681; ISS from MouseDO
